regulation of aldosterone metabolic process
Mus musculus, Gene Ontology annotations

Any process that modulates the frequency, rate or extent of the chemical reactions and pathways involving aldosterone.

Identifier: GO:0032344
Synonyms: regulation of aldosterone metabolism
Parent terms: is a regulation of ketone metabolic process; is a regulation of steroid metabolic process; is a regulation of hormone metabolic process; is a regulation of small molecule metabolic process
Regulates: regulates aldosterone metabolic process
Child terms with annotated genes: regulation of aldosterone biosynthetic process (8)
Aspect: biological process
Evidence codes: IMP mutant phenotype

Genes annotated directly (1):
- Kcnma1 (potassium large conductance calcium-activated channel, subfamily M, alpha member 1): acts upstream of or within, IMP (regulates aldosterone metabolic process) PMID:17122062

Further genes annotated to more specific terms (8):
- Bmp2 (bone morphogenetic protein 2)
- Bmp5 (bone morphogenetic protein 5)
- Bmp6 (bone morphogenetic protein 6)
- Clcn2 (chloride channel, voltage-sensitive 2)
- Dab2 (disabled 2, mitogen-responsive phosphoprotein)
- Dkk3 (dickkopf WNT signaling pathway inhibitor 3)
- Rest (RE1-silencing transcription factor)
- Wnt4 (WNT family member 4)
